# regulation of rRNA processing

Organism: Aspergillus nidulans FGSC A4
Source: Gene Ontology annotations
Aspect: biological process
Evidence codes: IEA electronic annotation

Any process that modulates the frequency, rate or extent of rRNA processing.

Genes annotated directly: involved in, IEA (4):
- hulA
- ANIA_06334 (GTPase BMS1)
- ANIA_01474 (rRNA-processing endoribonuclease)
- spt4 (transcription elongation factor SPT4)

Further genes annotated to more specific terms (1):
ANIA_11162

Identifier: GO:2000232
Parent terms: is a regulation of gene expression; is a regulation of RNA metabolic process
Regulates: regulates rRNA processing
Child terms with annotated genes: positive regulation of rRNA processing (1)
